Organism: Homo sapiens
Source: DSigDB
Evidence: PubChem bioassay activity

Targets (2):
- AHR (aryl hydrocarbon receptor): Potency 4.8558 uM; AhR Potency (uM) 5.24314 uM; AhR Potency (uM) 14.7772 uM; Potency 15.3553 uM
- PPARG (peroxisome proliferator activated receptor gamma): Potency 44.6684 uM

Compound: IPRODIONE
